Atorvastatin Action Pathway
Mus musculus, SMPDB, Enrichment Map gene sets

Identifier: SMP0000131
Note: members projected from human orthologs

Genes (21):
Msmo1, Soat1, Tm7sf2, Idi1, Ggps1, Acat2, Cyp51, Hsd17b7, Sc5d, Lss, Fdft1, Sqle, Hmgcr, Nsdhl, Pmvk, Ebp, Dhcr24, Fdps, Lipa, Mvk, Mvd
